VANGL2
Homo sapiens, Enrichr library BioPlex 2017

Set type: proteins that physically interact with the named protein or belong to its complex
Resource: http://bioplex.hms.harvard.edu/

Genes (20):
SLC39A8, TNFRSF1A, JPH4, CD79B, ZNRF4, PNN, TMEM9B, SDC2, KCNS3, KCNA5, HSPA8, CDH5, CD44, MANSC1, SV2C, SPINT2, FGF8, GPR156, NT5E, DVL3
